# chemical compound accumulation: decreased (5-diphospho-1D-myo-inositol pentakisphosphate)

Organism: Saccharomyces cerevisiae S288C
Source: Saccharomyces Genome Database phenotype annotations

Genes whose perturbation gives this phenotype (2):
- ARG82 (inositol polyphosphate multikinase): null, classical genetics PMID:12391334
- KCS1 (inositol polyphosphate kinase KCS1): null, classical genetics PMID:10827188; null, classical genetics PMID:11956213; null, classical genetics PMID:12391334; 1 more

Parent terms: is a chemical compound accumulation: decreased
